# Firm muscles

Organism: Homo sapiens
Source: Human Phenotype Ontology gene annotations

A state of increased firmness (i.e., a reduced tendency to yield to pressure) of skeletal muscle tissue. This finding is ascertained by palpation and is to be distinguished from increased muscle tone (abnormal elevation in the resting tension of a muscle, leading to stiffness and resistance to movement).

Genes with this phenotype in their diseases (2):
- GAA (alpha glucosidase): glycogen storage disease II (OMIM:232300)
- PIEZO2 (piezo type mechanosensitive ion channel component 2): arthrogryposis- oculomotor limitation-electroretinal anomalies syndrome (OMIM:108145)

Identifier: HP:0003725
Parent terms: is a Abnormal skeletal muscle morphology
